Organism: Xenopus laevis
Source: Alliance of Genome Resources disease annotations
Evidence codes: IEA electronic annotation

Associated genes (1):
- fktn.S (fukutin S homeolog): implicated via orthology, IEA based on FKTN (Hsa)

Disease: dilated cardiomyopathy 1B
A dilated cardiomyopathy that has material basis in variation in the chromosome region 9q13.
Identifier: DOID:0110443
Synonyms: CMD1B; CMPD1; familial dilated cardiomyopathy 1; familial hypokinetic dilated cardiomyopathy; FDC1
Parent terms: is a autosomal dominant disease; is a dilated cardiomyopathy
